altered Notch signaling pathway involving the main players
Rattus norvegicus, Rat Genome Database Pathway Ontology annotations

An altered Notch signaling pathway due to mutation(s) in the main players. They include receptor(s), ligand(s), and members of the CSL complex.

Identifier: PW:0000340
Parent terms: is a altered Notch signaling pathway
Evidence codes: ISS sequence or structural similarity

Genes annotated directly (4):
- Dll3 (delta like canonical Notch ligand 3): ISS PMID:12141422
- Jag1 (jagged canonical Notch ligand 1): ISS PMID:15057910
- Notch1 (notch receptor 1): ISS PMID:15472075
- Notch3 (notch receptor 3): ISS PMID:14667809
